Organism: Mus musculus
Source: Gene Ontology annotations
Aspect: biological process
Evidence codes: IBA biological aspect of ancestor; IDA direct assay; IEA electronic annotation; IGI genetic interaction; IMP mutant phenotype; ISO sequence orthology; ISS sequence or structural similarity

Genes annotated directly (7):
- Epha8 (Eph receptor A8): involved in, IDA PMID:11416136
- Crkl (Crk like proto-oncogene, adaptor protein): acts upstream of or within, IGI with Crk PMID:25621495 | involved in, IEA
- Lpxn (leupaxin): involved in, IMP PMID:19917054
- Crk (Crk proto-oncogene, adaptor protein): acts upstream of or within, IGI with Crkl PMID:25621495 | involved in, IEA
- Itgb1bp1 (integrin beta 1 binding protein 1): involved in, IMP PMID:18227284
- Plau (plasminogen activator, urokinase): involved in, IBA; IEA; ISO
- Tesc (tescalcin): involved in, ISS; IBA; ISO

Genes annotated directly: involved in, ISO (5):
Epha2 Efna1 Ptpn11 Lyn Ptk2

Further genes annotated to more specific terms (36):
Adam9, Cxcl13, Cd24a, Dpp4, Cib1, Foxc2, Ccl21b, Lif, Muc1, Piezo1, Ptpn6, P2ry12, Nexmif, Fermt1, Cd3e, Swap70, Skap1, Ada, Hrg, Tgfb2, Ret, Jam3, Acer2, Ccl5, Podxl,
Wnk1, Syk, Serpine1, Nckap1l, Rac3, Itgb3, Ccl21a, Cyp1b1, Fermt3, Snai2, Ift74

GO term: regulation of cell adhesion mediated by integrin
Any process that modulates the frequency, rate, or extent of cell adhesion mediated by integrin.
Identifier: GO:0033628
Synonyms: regulation of cell adhesion mediated by integrin complex
Parent terms: is a regulation of cell adhesion
Regulates: regulates cell adhesion mediated by integrin
Child terms with annotated genes: negative regulation of cell adhesion mediated by integrin (14); positive regulation of cell adhesion mediated by integrin (24); regulation of cell-cell adhesion mediated by integrin (13)
